# TG(22:4(7Z,10Z,13Z,16Z)/22:5(4Z,7Z,10Z,13Z,16Z)/18:3(9Z,12Z,15Z))

Organism: Homo sapiens
Source: Harmonizome dataset HMDB Metabolites of Enzymes
Set type: metabolite
Association: protein-metabolite associations by manual literature curation
Measurement: association by literature curation

Genes (34):
MOGAT2, APOA5, MOGAT1, PNLIPRP1, CPT2, SLC27A1, PNLIP, LIPC, MTTP, PNPLA4, PLB1, DGAT1, APOB, LIPE, CPT1A, LIPG, CES1, PNLIPRP2, DGAT2, LIPA, APOA1, CETP, APOA4, MOGAT3, APOE,
LPL, P4HB, CPT1B, LIPF, MGLL, CD36, APOC3, PNPLA3, CEL

Link: http://www.hmdb.ca/metabolites/HMDB54840
